# BRD9

Organism: Homo sapiens
Source: miEAA, TransmiR Transcription factors precursor

microRNAs (4):
- hsa-mir-6760
- hsa-mir-4485
- hsa-mir-30a
- hsa-mir-12127
